mmu-miR-681
Mus musculus, Enrichr library TargetScan microRNA 2017

Set type: predicted targets of a microRNA
Resource: http://www.targetscan.org/

Genes (1141):
Nceh1, MORC2, FAM133A, Nodal, Gpr26, Rab11fip4, Kcnj10, Cwc15, Syt12, Sox4, Il1rap, Cdr2l, Ssh1, Scrn1, Usp31, Arnt, Ndst1, Dtna, APCDD1L, Lpin3, Sephs2, Rhog, Cblb, Ttc7, Dnal4,
G6pc3, Rnf169, Mat1a, H13, Smarcc1, Senp6, Arl6ip6, Col8a2, Kit, Dtx4, Slc43a2, Fhip2a, Dph2, Plcxd3, Cdh13, Zdhhc17, Tmprss11b, Cwc25, H2bc21, Lfng, Pds5b, Cd55, Synpo, P2rx7, Zfp689,
Srp19, Scara3, 6430548M08Rik, Slc7a4, Dgkb, Gpr12, Rd3, Cdh6, Apba1, Cd164l2, Tbx21, Cyth3, Aph1b, Bpnt2, Elfn2, Suv39h2, Nrip3, Dennd4c, Akap13, Baiap3, Glis3, Grem1, Reep5, Adamts17, Epha2,
Tent5c, Shisal1, Sfrp1, Slc13a4, Acp2, Elovl5, Rbms3, Cgnl1, Cend1, Gdap1l1, Spty2d1, Lamc3, Kcnn3, Fndc8, Guca2a, Igdcc3, Hcn4, Kcnk15, Tafa5, Usp47, Erc1, Onecut2, Mpeg1, Aadacl3, GABPAP,
Fbln2, Rapgef4, Fzd1, Elf4, Ppp1r16b, ABCA10, Ndufa6, Ubn2, Rpusd4, Shisa6, Mysm1, Jag2, Ttll5, Chd7, Septin5, Idh3b, Kcnma1, Wdfy2, Adam12, Ptpn14, Atp10d, Zfp462, Ppip5k1, Il36rn, Ube2n,
Gfra4, Ngrn, Socs4, Hic2, Taf1, Dusp3, Zfp740, Tmx4, Grip2, Fbxo8, Psd3, Unc5d, Fgd4, Pkia, Hand1, Ankfy1, Sv2b, Cep350, Cnksr3, Tgm2, Kcnq3, Cyb5d1, Gabre, Rai1, Ppp1r13l,
Eeig1, Pycr2, Trerf1, Wdr82, Gng12, Apba2, Laptm4b, Krt17, Cpsf2, Pla2g2f, Arid4b, Efcab3, Sf3b3, Fblim1, Xk, Ppp2r5a, Rab12, Tmem170b, Cds1, Hmbox1, Fzd8, Pou5f2, Krt32, Abcc5, Rab5b,
Bbx, Gja3, Tmem26, Mob3c, Tgfbrap1, Itsn1, Nt5dc3, Crtc1, Slc30a8, Atp6v1b2, Wscd2, Fam124a, Gfi1b, Cldn18, Ccdc86, Tmem184a, Trpv2, Hdac7, Sdk2, Tcea3, HLA-DRA, Cabp7, Fyttd1, Gpc6, Ulk1,
Cntn2, Lasp1, Adam19, Dap, Gid4, Kcnip2, Lrrc73, Sec61a2, Crtc3, Usp15, Szrd1, Csgalnact2, Klf13, Aldh3a2, Aldh7a1, Ppat, Elof1, Itprip, L2hgdh, Ctnnd1, Dcun1d3, Mip, Prkab1, Sim2, Tshz2,
Mn1, Niban1, Uggt1, Sh3bgr, Scrt2, Maco1, Trim58, Prr7, Ptprb, Rgs3, Hspg2, Rab3gap1, Paip2, Cldn12, Nav1, Prune2, Mapkbp1, Snx27, Alcam, Ncald, Egln1, Adra2b, Ormdl3, Adcy1, Tbx19,
Kcnab1, Slc5a3, Lpcat2, Mrps11, Scn9a, Wdr72, Ap3m2, Cdkn1c, Fezf2, Myrip, Dph3, Neto1, Rbfox1, Mapk14, Pmpcb, Eno4, Rnf222, Prrx1, Kirrel1, Tcf12, Slc25a15, Rapgefl1, Pik3r3, Pard3, Rab13,
Adgrg2, Ovol1, Lpl, Phf20l1, Steap2, Rerg, Prex1, Htr1d, Nufip2, Asb1, Rhou, Galnt10, Sytl3, Cog2, Cep68, SLCO1B1, Pappa, Arf6, Sptb, Abca6, Stum, Tpm3, Pim1, Tfec, Rps24,
Sepsecs, Nup93, Zbtb44, Rcc2, Cul4a, Zfp513, Sorcs3, Id4, Tmem220, Golt1b, Ccdc124, Chmp7, Plekha2, Msi1, DCANP1, Map3k9, Plpp1, Spata6, Ube4b, Gng4, Prpf40a, Capn2, Pigt, Taldo1, Etv6,
Ccny, Ppp4r3b, Rad9a, Phlpp2, Atad2, Prrc2b, Slc5a6, Acbd4, Gramd4, Grik3, Ddx31, Trpc6, Camta1, ZNF275, Eif1, Scn5a, F7, C20ORF196, Ston1, Myod1, Esrrb, SLCO1B3, Klf2, Dpy19l3, Rnf38,
Irs2, Col9a2, Dcaf1, Spats2l, Alx4, Fnbp1l, Yaf2, Rbms1, Cxadr, Arb2a, Dclk1, Slc24a2, Suz12, Tnni1, Cd6, Frem1, Lrrc55, Pard3b, Ccdc88b, Igf2bp1, Slc27a2, Ccer1, Nipal3, Sec16a, Fmod,
STON1-GTF2A1L, Mims2, Pfdn6, Rbm19, Tulp1, Sun2, Gcc2, Klhl4, Fry, Dok4, Zc3h3, Foxj2, Rims4, Pds5a, Padi1, Arfgef2, KIAA1257, Spsb1, Amn1, Inhbc, Scn3b, Pnpla7, Prkab2, Scarb2, Tmem94,
Pfkfb2, Fezf1, Zfp618, Dpysl2, Epha3, Gad1, Wbp1l, Rbm3, Fem1c, Pik3r5, Postn, Spred1, Alg2, Phc3, Slc6a17, Slc25a27, Tmod2, Grm4, Pde4d, Hadhb, Grin2b, Nfe2l1, Ccdc107, Faim2, Pxmp4,
Lpcat1, Pdpr, Kcna10, Kmt5b, Slitrk3, Tprn, Gxylt1, Gtf2i, Sox12, Ptprh, Galc, Agrn, Vcpip1, Otp, Stag2, Akap8l, Ccng2, Tax1bp1, Hhipl1, Osmr, Gabrb3, Fhip2b, Rassf2, Ift88, Septin3,
Hdgf, Socs2, Arhgef2, KIAA1522, Fam222a, Jmjd4, Tbrg1, Vgll3, Emp2, Plpp5, Aqp6, Arhgap19, Cdk6, CXORF57, Mef2c, Megf10, Ahcyl1, Cramp1, Btrc, Cyp26a1, Slc39a1, Ifnlr1, Isl2, Arhgap24, Runx1t1,
Bbs9, Ap1g1, Spart, Fryl, Bbip1, Wdfy1, ZNF35, Nfs1, Klhl30, Mib1, Stc1, KIAA0930, Cdc14b, Tfap4, C10ORF82, Prkacb, Arhgap26, Prr14l, Fbxo41, Tgfb2, Zdhhc3, Tmem181a, Bclaf3, Rgs4, Etv1,
Vopp1, Dhx40, Hars2, Rad51b, Fbxo16, Ttyh3, Ubp1, Cybrd1, Sft2d2, Sfpq, Eif4ebp2, Pogz, Usf3, Dlx2, Nsun4, Sec14l2, Naif1, Galnt4, Ino80d, Rnf39, Ier5l, Zbtb39, Gipc1, Kmt2d, Txnrd1,
Rassf5, Sap30l, Eif2ak1, Ahi1, Rpl14, Pcid2, Fchsd2, Acvrl1, Cd52, Snx13, Atg3, Hpcal4, Fam53b, Ano7, Ptp4a1, POC1B-GALNT4, Slc1a5, Ipo13, Grin2a, Cacnb4, Siah3, Inpp5k, Tspan5, Bcl2, Clic6,
Lrriq1, Ptgr3, Naa15, Popdc2, Rrp1b, Crls1, C10ORF76, Ppp1cc, Zbtb14, Sh3rf3, Shroom2, Scn3a, Nap1l1, Lrba, Klrg1, Rapgef6, Gnao1, Rab3a, Cdk5r2, Sgcd, Mxra8, Aldh1a2, Cracr2b, Slc39a11, Tgif2,
Kras, Kcnk10, Mef2a, Cfap263, Epha10, Ero1b, Kcnh1, Adamts6, Nhsl1, Igf1, Sec22c, Tpm4, Fam168b, Fbxo33, Eml4, Pla2g3, Pde4a, Shisa2, Agpat5, Aoc2, Bace1, Uck2, CXORF36, Mrrf, Cisd1,
Cyp1a1, Ahrr, Fgf12, Glg1, Spock1, Ola1, Aldh18a1, Slc35e4, Ube2d1, Mgat5b, Ccdc136, Wwc2, Wdtc1, Clcn5, Tulp4, Pomt2, Lbh, Tlr4, Got2, Arpc1b, Slc38a1, Gnb3, Abl2, Atf7ip, C3ORF62, Col7a1,
Samhd1, Tfap2b, Lhx6, Ptgfr, Neu3, Ppp1r13b, Nfatc1, Rreb1, Dnm3, Npat, Tex261, Ldlrap1, Ppp1r3d, B3gnt2, Lss, Myo5a, Paqr9, Mppe1, Mafb, Gclm, Dcph1, Cog4, Lmna, Camk2a, Depdc1a,
Usp46, Irf5, Polr3h, Tex13b, Cdadc1, Pde9a, Pcdh17, Rgmb, Zc3h12c, Caskin1, Flt1, Phyhipl, Wdr20, Tmem200b, Kmt2a, Zmiz1, Cd177, Mettl8, Nynrin, Adgrb2, Flrt2, Bclaf1, Endod1, Trp73, Tbc1d14,
C8ORF46, Prss23, Ccpg1, Capza1, Ntrk2, Islr, Ano5, Gata2, ZNF446, Zg16, Zfp90, Znrf3, Ttc33, Cux1, Zc3h7b, Gpr161, Dgki, Ppargc1b, Mical3, Arl3, Tfap2e, Macc1, Ttpal, Tnpo2, Apold1,
Fen1, Kctd15, Zfp423, Mtf2, Pakap, Myt1l, P4ha1, Tom1l2, B3glct, Thra, Adgra1, Dnajb2, Gngt2, Cd83, Ccn4, Pdgfa, Mtss2, Xylt1, Mfap4, Ctif, Pheta1, Tspan9, Chst11, Actr2, Fkbp5,
Tbc1d22b, Ccdc62, Gpr153, Mfsd8, Katnal1, Bod1, Ip6k3, ZNF648, Trp53inp1, Ccl5, Calml4, Dlg3, Pla2g6, Csrnp3, Gpc1, Tead1, Hectd2, Reep2, Trmt9b, Kcnj16, Myoz3, Dcun1d5, Kcnh2, Pip4k2c, Ube4a,
Hemk1, Dnajc8, Pdxp, Sun1, Dlst, Dcdc2b, Mapre2, Itgb8, Stpg1, Zfp512b, Prkca, Adi1, Zfp106, Hspa13, Wdr7, Bahd1, Irx2, Mpp7, Arl4a, Atp6v1a, Hibch, Mospd2, Gnal, Sema4b, Mcf2l,
Fam107b, Armc1, Tmem37, Gse1, MS4A6A, Dnajc11, Zxdc, Npvf, Snx21, Rph3al, Myh10, Gcnt1, Cacna1e, Ncoa1, Stk24, Pcsk6, Elmod1, Sart3, Necab3, Tnik, Rcn1, Rcan1, Hoga1, Derl1, Ncs1, Atp11b,
Tub, Slc15a2, Arhgef7, Lrrc20, Rin2, Bbs4, Mon2, Tmod1, Kcns2, Grin3a, Ankrd50, Ankrd33, Hbs1l, Phf2, Vat1, Ak3, Lrrc27, Jade2, Itih6, Fmr1, Zscan2, Srgap3, Sdf4, Kpna6, Dhx38,
Gnb4, Klhl29, Coq8b, Rprm, Trim54, Sec14l3, Map9, Jdp2, Polr2l, Sos1, Gipc3, Rasd2, Ampd2, Zfp641, Plekha5, Knstrn, Spg21, Masp1, Chrnb2, Cebpg, Rfxap, Erbin, Snx29, Gas7, Cbfa2t2,
Ocrl, Prkcb, Sec62, Slc48a1, Scrt1, Ctsd, Gpr68, Casq2, Wnt3, Socs3, Prss46, Ccdc85a, Krt80, Hbegf, Tgoln2, Nid1, Adam22, Ankrd52, Akr1b10, Tnfsf15, Klf12, Arl6ip5, Fnip1, Chrne, Ajuba,
Zcchc14, Gfra1, Unc13a, Trp53rkb, Mfap3, Mafg, Zbtb34, Stat2, Cyria, C6ORF89, Slc30a7, Sgpp1, Fam169a, Ikzf4, Foxj1, Actr6, Zkscan2, Smcr8, Fxn, Spry3, Acadsb, Angpt2, Crhr1, B3gnt7, Scube3,
Tjp2, Ncmap, Runx3, Nt5c, Lgi2, Vcf1, Wipf2, Slc2a2, Irx4, Cemip2, Sh3tc2, Lin28a, Angel1, Zscan30, Ptprj, Als2, Ctdsp2, Mdga2, Pik3cg, Sema3b, Phf21b, Brsk2, Sulf1, Atp6v1d, Ccdc50,
Lix1, Nufip1, Trim59, Rassf8, Siral2, Tvp23a, St3gal4, Kcne4, Ptpn1, Slc15a4, Ikbke, Mvb12b, Arrdc2, Isoc1, Rab26, Otud3, Elf5, Bcl7a, Trim2, Sult4a1, Ppara, E2f2, Cenpn, N4bp2, Lypla2,
Rab23, Lrp2bp, Spata20, E2f1, Ptcd3, Pank1, Grem2, Krt76, Fzd4, C20ORF27, Sdhc, Caln1, CAPN14, Rbm27, Gucy1a1, C1galt1, Cdk5rap2, Arhgap32, Slc22a3, Icmt, Cds2, Shisa7, Bbs1, Fgl2, Sbk1,
Pgpep1, Srl, Mis18a, Esyt2, Neo1, Mtpn, Ak4, Acvr2b, Rnf112, Sfmbt2, Bdnf, Faxc, Rpa1, Tab1, Nlrp3, Kcna1, Rnd2, Hoxc5, Lsamp, Sfxn5, Tnpo1, Ccnyl1, Snx1, Gtf2a1l, Cfap44,
Sema3d, Dmrtc2, Stn1, Hoxb3, Pik3ap1, Cacnb3, Mthfd2, Mllt6, Tob2, Stx3, Cacfd1, Usb1, Snn, Nfasc, Pou2f1, Nxph3, Reep1, Ramac, Lrrc58, Abcg4, Raver2, Tox3, Pip5k1a, Tiparp, Serbp1,
Cnp, Trp53i11, Syt3, Mlec, Fam120a, Apobec4, Prxl2b, Topors, Ripk4, Celf1, Mfsd6, Cd59a, Rap1b, Fhl2, Shisa9, Ubash3b, Ubl3, Slc9a5, Oprl1, Prr29, Nell2, Tppp, Trpm8, Mrc2, Mon1b,
Tnfaip2, Vps36, Gfra3, Nsun5, Ldlrad4, Fam219a, Clic5, Dtx1, Pdk3, Mecr, Arhgef6, Wls, Crtap, Tomm40l, Exoc5, Agmo, SERPINA1, Ilf2, Rnf185, Nlgn3, Ms4a1, Rapgef3, Phactr1, Engase, Pdk4,
Itprid2, Hycc2, Csrnp1, Tmem63c, Nfia, Id3, Tlcd4, Anks1, Tbc1d2b, Prkd3, Vstm2l, Spag9, Tmprss13, Kcnj2, Agfg2, Btbd7, Septin8, Sirt3, Tbl2, Dennd6b, Nsmf, C10ORF105, Fyb1, Spink4, Ipmk,
Rangap1, Megf8, Lgsn, Sprn, Hnf4a, Fyco1, Luzp1, S100a3, Pcdh18, Aak1, A1cf, Barhl1, Mapk1, Sec11a, Pheta2, Mre11a, H2aj, Dcaf7, G6pdx, Sarm1, Limk1, Fxyd6, Mapre1, Amer1, Klhl3,
Strada, Glis2, SH2D3A, Atp13a3, Nacc2, Synj1, Prkcz, Brwd3, Emp1, Glp1r, Mlf2, Adam11, Lrp11, Popdc1
